# Krt4/13+ cell, Trachea

Organism: Mus musculus
Source: CellMarker 2.0
Tissue: Trachea
Condition: normal

Marker genes (139):
- Arrdc3 (arrestin domain containing 3): single-cell sequencing (PMID 30069046)
- Pmp22 (peripheral myelin protein 22): single-cell sequencing (PMID 30069046)
- Anxa3 (annexin A3): single-cell sequencing (PMID 30069046)
- 2200002D01Rik (RIKEN cDNA 2200002D01 gene): single-cell sequencing (PMID 30069046)
- Clic5 (chloride intracellular channel 5): single-cell sequencing (PMID 30069046)
- Capn5 (calpain 5): single-cell sequencing (PMID 30069046)
- Arhgap12 (Rho GTPase activating protein 12): single-cell sequencing (PMID 30069046)
- Krt4 (keratin 4): single-cell sequencing (PMID 30069046)
- Thsd4 (thrombospondin, type I, domain containing 4): single-cell sequencing (PMID 30069046)
- Trex2 (three prime repair exonuclease 2): single-cell sequencing (PMID 30069046)
- Efhd2 (EF hand domain containing 2): single-cell sequencing (PMID 30069046)
- Sowahb (sosondowah ankyrin repeat domain family member B): single-cell sequencing (PMID 30069046)
- Anxa1 (annexin A1): single-cell sequencing (PMID 30069046)
- Myo1c (myosin IC): single-cell sequencing (PMID 30069046)
- Serpinb1a (serine (or cysteine) peptidase inhibitor, clade B, member 1a): single-cell sequencing (PMID 30069046)
- Anxa2 (annexin A2): single-cell sequencing (PMID 30069046)
- Clca3b (chloride channel accessory 3B): single-cell sequencing (PMID 30069046)
- Pdlim1 (PDZ and LIM domain 1 (elfin)): single-cell sequencing (PMID 30069046)
- Ptgr1 (prostaglandin reductase 1): single-cell sequencing (PMID 30069046)
- Ceacam1 (CEA cell adhesion molecule 1): single-cell sequencing (PMID 30069046)
- Calml3 (calmodulin-like 3): single-cell sequencing (PMID 30069046)
- Pdzk1ip1 (PDZK1 interacting protein 1): single-cell sequencing (PMID 30069046)
- Psca (prostate stem cell antigen): single-cell sequencing (PMID 30069046)
- Socs2 (suppressor of cytokine signaling 2): single-cell sequencing (PMID 30069046)
- Ahnak (AHNAK nucleoprotein): single-cell sequencing (PMID 30069046)
- Upk1b (uroplakin 1B): single-cell sequencing (PMID 30069046)
- AI661453 (expressed sequence AI661453): single-cell sequencing (PMID 30069046)
- B4galt5 (UDP-Gal:betaGlcNAc beta 1,4-galactosyltransferase, polypeptide 5): single-cell sequencing (PMID 30069046)
- Serpinb2 (serine (or cysteine) peptidase inhibitor, clade B, member 2): single-cell sequencing (PMID 30069046)
- Gabrp (gamma-aminobutyric acid type A receptor subunit pi): single-cell sequencing (PMID 30069046)
- Jund (jun D proto-oncogene, AP-1 transcription factor subunit): single-cell sequencing (PMID 30069046)
- Plpp2 (phospholipid phosphatase 2): reported as Ppap2c; single-cell sequencing (PMID 30069046)
- Baiap2 (brain-specific angiogenesis inhibitor 1-associated protein 2): single-cell sequencing (PMID 30069046)
- Nr4a1 (nuclear receptor subfamily 4, group A, member 1): single-cell sequencing (PMID 30069046)
- Ocln (occludin): single-cell sequencing (PMID 30069046)
- Alox12e (arachidonate lipoxygenase, epidermal): single-cell sequencing (PMID 30069046)
- Lamc2 (laminin, gamma 2): single-cell sequencing (PMID 30069046)
- Pllp (plasma membrane proteolipid): single-cell sequencing (PMID 30069046)
- Atp2b1 (ATPase, Ca++ transporting, plasma membrane 1): single-cell sequencing (PMID 30069046)
- Krt13 (keratin 13): single-cell sequencing (PMID 30069046)
- Ubc (ubiquitin C): single-cell sequencing (PMID 30069046)
- Mal (myelin and lymphocyte protein, T cell differentiation protein): single-cell sequencing (PMID 30069046)
- Alox15 (arachidonate 15-lipoxygenase): single-cell sequencing (PMID 30069046)
- 2300002M23Rik (RIKEN cDNA 2300002M23 gene): single-cell sequencing (PMID 30069046)
- Ptgs2 (prostaglandin-endoperoxide synthase 2): single-cell sequencing (PMID 30069046)
- Prss22 (serine protease 22): single-cell sequencing (PMID 30069046)
- Ltf (lactotransferrin): single-cell sequencing (PMID 30069046)
- Ffar4 (free fatty acid receptor 4): single-cell sequencing (PMID 30069046)
- S100a6 (S100 calcium binding protein A6 (calcyclin)): single-cell sequencing (PMID 30069046)
- Adamtsl4 (ADAMTS-like 4): single-cell sequencing (PMID 30069046)
- Syt8 (synaptotagmin VIII): single-cell sequencing (PMID 30069046)
- Muc4 (mucin 4): single-cell sequencing (PMID 30069046)
- G6pdx (glucose-6-phosphate dehydrogenase X-linked): single-cell sequencing (PMID 30069046)
- S100a14 (S100 calcium binding protein A14): single-cell sequencing (PMID 30069046)
- Tspo (translocator protein): single-cell sequencing (PMID 30069046)
- Gm6578 (predicted gene 6578): single-cell sequencing (PMID 30069046)
- Hspb1 (heat shock protein family B (small) member 1): single-cell sequencing (PMID 30069046)
- Slc22a4 (solute carrier family 22 (organic cation transporter), member 4): single-cell sequencing (PMID 30069046)
- Gprc5a (G protein-coupled receptor, family C, group 5, member A): single-cell sequencing (PMID 30069046)
- Pttg1ip (pituitary tumor-transforming 1 interacting protein): single-cell sequencing (PMID 30069046)
- Gsta4 (glutathione S-transferase, alpha 4): single-cell sequencing (PMID 30069046)
- Ctsc (cathepsin C): single-cell sequencing (PMID 30069046)
- Lgals3 (lectin, galactose binding, soluble 3): single-cell sequencing (PMID 30069046)
- Kctd10 (potassium channel tetramerisation domain containing 10): single-cell sequencing (PMID 30069046)
- Plaur (plasminogen activator, urokinase receptor): single-cell sequencing (PMID 30069046)
- Akr1b1 (aldo-keto reductase family 1 member B): single-cell sequencing (PMID 30069046)
- Ppl (periplakin): single-cell sequencing (PMID 30069046)
- Cwh43 (cell wall biogenesis 43 C-terminal homolog): single-cell sequencing (PMID 30069046)
- Krt19 (keratin 19): single-cell sequencing (PMID 30069046)
- Clic3 (chloride intracellular channel 3): single-cell sequencing (PMID 30069046)
- Lad1 (ladinin): single-cell sequencing (PMID 30069046)
- Gsk3b (glycogen synthase kinase 3 beta): single-cell sequencing (PMID 30069046)
- Serpinb10 (serine (or cysteine) peptidase inhibitor, clade B (ovalbumin), member 10): single-cell sequencing (PMID 30069046)
- Mfge8 (milk fat globule EGF and factor V/VIII domain containing): single-cell sequencing (PMID 30069046)
- Scel (sciellin): single-cell sequencing (PMID 30069046)
- Myof (myoferlin): single-cell sequencing (PMID 30069046)
- Lmo7 (LIM domain only 7): single-cell sequencing (PMID 30069046)
- Vcl (vinculin): single-cell sequencing (PMID 30069046)
- Cdkn2b (cyclin dependent kinase inhibitor 2B): single-cell sequencing (PMID 30069046)
- Evpl (envoplakin): single-cell sequencing (PMID 30069046)
- Krt15 (keratin 15): single-cell sequencing (PMID 30069046)
- Muc21 (mucin 21): reported as Gm9573; single-cell sequencing (PMID 30069046)
- Krt7 (keratin 7): single-cell sequencing (PMID 30069046)
- Aqp5 (aquaporin 5): single-cell sequencing (PMID 30069046)
- Kcnk5 (potassium channel, subfamily K, member 5): single-cell sequencing (PMID 30069046)
- Ly6g6c (lymphocyte antigen 6 family member G6C): single-cell sequencing (PMID 30069046)
- Ces1d (carboxylesterase 1D): single-cell sequencing (PMID 30069046)
- Unc5b (unc-5 netrin receptor B): single-cell sequencing (PMID 30069046)
- Oasl2 (2'-5' oligoadenylate synthetase-like 2): single-cell sequencing (PMID 30069046)
- Rhov (ras homolog family member V): single-cell sequencing (PMID 30069046)
- Porcn (porcupine O-acyltransferase): single-cell sequencing (PMID 30069046)
- Cldn4 (claudin 4): single-cell sequencing (PMID 30069046)
- Bbc3 (BCL2 binding component 3): single-cell sequencing (PMID 30069046)
- Ces1h (carboxylesterase 1H): single-cell sequencing (PMID 30069046)
- Niban2 (niban apoptosis regulator 2): reported as Fam129b; single-cell sequencing (PMID 30069046)
- Mall (mal, T cell differentiation protein-like): single-cell sequencing (PMID 30069046)
- Wnt7b (WNT family member 7B): single-cell sequencing (PMID 30069046)
- Kctd14 (potassium channel tetramerisation domain containing 14): single-cell sequencing (PMID 30069046)
- Rnh1 (ribonuclease/angiogenin inhibitor 1): single-cell sequencing (PMID 30069046)
- Esd (esterase D/formylglutathione hydrolase): single-cell sequencing (PMID 30069046)
- Capg (capping actin protein, gelsolin like): single-cell sequencing (PMID 30069046)
- Cxcl16 (C-X-C motif chemokine ligand 16): single-cell sequencing (PMID 30069046)
- St3gal4 (ST3 beta-galactoside alpha-2,3-sialyltransferase 4): single-cell sequencing (PMID 30069046)
- Tacstd2 (tumor-associated calcium signal transducer 2): single-cell sequencing (PMID 30069046)
- Foxq1 (forkhead box Q1): single-cell sequencing (PMID 30069046)
- Mboat1 (membrane bound O-acyltransferase domain containing 1): single-cell sequencing (PMID 30069046)
- S100g (S100 calcium binding protein G): single-cell sequencing (PMID 30069046)
- Cd44 (CD44 antigen): single-cell sequencing (PMID 30069046)
- Cav1 (caveolin 1, caveolae protein): single-cell sequencing (PMID 30069046)
- Paqr8 (progestin and adipoQ receptor family member VIII): single-cell sequencing (PMID 30069046)
- Emp1 (epithelial membrane protein 1): single-cell sequencing (PMID 30069046)
- Igfbp3 (insulin-like growth factor binding protein 3): single-cell sequencing (PMID 30069046)
- Zyx (zyxin): single-cell sequencing (PMID 30069046)
- Samhd1 (SAM domain and HD domain, 1): single-cell sequencing (PMID 30069046)
- Ahr (aryl-hydrocarbon receptor): single-cell sequencing (PMID 30069046)
- Pdlim2 (PDZ and LIM domain 2): single-cell sequencing (PMID 30069046)
- Nectin4 (nectin cell adhesion molecule 4): reported as Pvrl4; single-cell sequencing (PMID 30069046)
- Bhlhe40 (basic helix-loop-helix family, member e40): single-cell sequencing (PMID 30069046)
- Spns2 (SPNS lysolipid transporter 2, sphingosine-1-phosphate): single-cell sequencing (PMID 30069046)
- Adh7 (alcohol dehydrogenase 7 (class IV), mu or sigma polypeptide): single-cell sequencing (PMID 30069046)
- Hspbap1 (Hspb associated protein 1): single-cell sequencing (PMID 30069046)
- Ceacam2 (CEA cell adhesion molecule 2): single-cell sequencing (PMID 30069046)
- Aph1a (aph1 homolog A, gamma secretase subunit): single-cell sequencing (PMID 30069046)
- Ecm1 (extracellular matrix protein 1): single-cell sequencing (PMID 30069046)
- Cast (calpastatin): single-cell sequencing (PMID 30069046)
- Aldh3b2 (aldehyde dehydrogenase 3 family, member B2): single-cell sequencing (PMID 30069046)
- Calcb (calcitonin-related polypeptide, beta): single-cell sequencing (PMID 30069046)
- Alcam (activated leukocyte cell adhesion molecule): single-cell sequencing (PMID 30069046)
- Pmm1 (phosphomannomutase 1): single-cell sequencing (PMID 30069046)
- Klf6 (Kruppel-like transcription factor 6): single-cell sequencing (PMID 30069046)
- Coq10b (coenzyme Q10B): single-cell sequencing (PMID 30069046)
- F5 (coagulation factor V): single-cell sequencing (PMID 30069046)
- Rab11fip1 (RAB11 family interacting protein 1 (class I)): single-cell sequencing (PMID 30069046)
- Upk3bl (uroplakin 3B-like): single-cell sequencing (PMID 30069046)
- Cldn3 (claudin 3): single-cell sequencing (PMID 30069046)
- Ly6g6e (lymphocyte antigen 6 family member G6E): single-cell sequencing (PMID 30069046)
- Ttc36 (tetratricopeptide repeat domain 36): single-cell sequencing (PMID 30069046)
- Tmem43 (transmembrane protein 43): single-cell sequencing (PMID 30069046)
- Epha2 (Eph receptor A2): single-cell sequencing (PMID 30069046)

Papers: A single-cell atlas of the airway epithelium reveals the CFTR-rich pulmonary ionocyte. Nature 2018 (PMID 30069046)
